# XFE progeroid syndrome

Organism: Homo sapiens
Source: Rat Genome Database disease ontology annotations
Evidence codes: EXP inferred from experiment; IAGP association of genotype and phenotype; ISS sequence or structural similarity

A progeroid syndrome that is characterized by aged bird-like facies, lack of subcutaneous fat, dwarfism, cachexia and microcephaly and that has material basis in homozygous mutation in the ERCC4 gene on chromosome 16p13.

Genes annotated directly (2):
- ERCC1 (ERCC excision repair 1, endonuclease non-catalytic subunit): ISS from MouseDO
- ERCC4 (ERCC excision repair 4, endonuclease catalytic subunit): EXP from CTD; IAGP from ClinVar; IAGP from OMIM; 4 more

Identifier: DOID:0060590
Synonyms: XFEPS; XPF-ERCC1 Progeroid Syndrome
Parent terms: is a xeroderma pigmentosum; is a autosomal recessive disease; is a progeroid syndrome; is a Cockayne syndrome
